KLF6 (KLF transcription factor 6)
Homo sapiens, ChEA3 tissue library, cervix

Content: genes co-expressed with the factor in samples of this tissue

Co-expressed genes (300):
TNFAIP3, CXCL2, IL1A, CXCL3, INHBA, PMAIP1, IFIH1, MB21D2, PARP9, SP100, N4BP1, CXCL1, TDRD7, DUSP10, IFIT5, ELF1, NFKBIZ, CD274, MORC3, IFIT3, RAC2, NFKBIA, CMPK2, CLDND1, IFIT2,
MX2, CXCL8, TMCC3, IRF9, SQOR, IFI44, ABI1, NOCT, SYK, STK17B, FRMD4B, ZNF93, DSE, ELOVL7, HERC6, SDC4, RIGI, DDX60, DTX3L, DDX60L, DAPP1, MX1, PLSCR1, SAMHD1, ZP4,
IFIT1, XIAP, GBP3, B3GNT5, CSF2, PTGS2, NRIP3, RAP2B, OASL, ZNF654, CLTRN, DUSP6, SELENOT, PARP14, ADAM19, BIRC3, UBE2L6, SKIL, FYTTD1, RNF19B, MARCHF7, CD40, WTAP, RNF144B, STAT1,
PPP1R15A, CEACAM1, ATP6V1D, CALM2, BCAP29, MTSS1, SAMD9L, TXNDC9, ERAP2, OAS2, NUMB, ARL5B, STAM2, CXCL11, BLZF1, PDCD1LG2, STEAP2, GCH1, BMAL2, ZNFX1, IL24, MAST4, STAMBP, CYP2J2, TRAF1,
OSTF1, SKAP2, SORL1, MAP3K13, UBE2D3, IFNL1, NFKB1, LCE3E, AREG, ZNF542P, CHIC2, RPS17P11, SCFD1, KCNJ15, SERPINA6, ETS1, FILIP1L, RAB21, UBXN2A, CA2, IL7R, CFAP300, BATF2, ABRACL, BAZ1A,
CDKL2, DCUN1D1, NEDD4L, PPP2R3C, TMEM154, ZFP42, RASSF6, DHRS7, DNAJB6, IFNL2, ABHD13, UBE2N, ACTR3, QKI, SUMO1, SDR42E1, RBM11, MREG, G0S2, APOL1, FAM111A, IRF6, LPAR6, IFNB1, FBXL5,
TIPARP, ENKUR, CHMP5, RGS12, STX7, MSMB, SNX6, IFNL3, RASA2, VPS4B, CAPZA2, VEGFC, SAMD9, GLIPR1, NIPSNAP3A, ZNF670, ARPC5, IFI16, CCDC186, MYL12A, SEC22A, TOR1AIP1, RALB, SERPINB8, MYEF2,
TMEM40, GMFB, ENPP4, SLFN13, SYPL1, INAVA, ETV6, LAMP3, PCNPP3, PRXL2C, GADD45A, MTMR6, FGD4, SNRPB2, TBC1D23, PSMA3, PFKFB3, IL36G, SFR1, GMNC, IL1B, PALM2AKAP2, CEP15, INIP, SNAI2,
LGALS8, GBP7, ENPP5, TNFSF10, RP2, SLFN5, SCLT1, C18orf63, GALC, SHOC2, OCLN, ZNF681, NAMPT, MAP3K7CL, SIRPA, BCL11B, PSMA6, IFT74, LAMTOR3, CHMP2B, STAP2, CSTA, RUBCN, PDCD10, ZNF697,
UBE2W, AC097711.1, THBD, ARL13B, PELI1, SERPINB2, ARL4C, ARPC2, GPBP1, GNA15, FYB1, TAF13, ZNF518B, BIRC2, ARHGAP25, DNAJB14, SDHD, EHF, KLF7, XDH, BMP2K, RBM7, THEMIS2, FAM177A1, DYNLT1,
RBIS, CMTM7, NBN, PTPN12, CDC42, ANAPC10, ANXA1, HBEGF, GPR31, UGCG, FLI1, PLAU, SH2B3, IRF5, IFNK, GPR132, ZFP36L1, CASP3, PARP11, KRT16P4, DDX6, TSPAN14, ZNF682, RNF152, SCP2,
SRP54, LIMK2, MAPRE1, PTPN1, CSF2RB, MCUB, LAMP2, RP11-402P6.12, SENP7, BTBD10, TMEM244, TMEM17, SOX30, TMEM170A, HERC5, YPEL5, DEF6, MRPS33, PNPLA8, QPCT, GALNT3, ETV3, GSKIP, KLHL28, POMP
